microRNA set: WP28 Selenium Metabolism and Selenoproteins
Species: Homo sapiens
Database: miEAA, miRWalk Pathways mature

microRNAs (57):
- hsa-let-7a-5p
- hsa-let-7e-5p
- hsa-miR-1-3p
- hsa-miR-100-5p
- hsa-miR-101-3p
- hsa-miR-106b-5p
- hsa-miR-124-3p
- hsa-miR-125a-5p
- hsa-miR-125b-5p
- hsa-miR-1260b
- hsa-miR-1301-3p
- hsa-miR-139-5p
- hsa-miR-146a-5p
- hsa-miR-146b-5p
- hsa-miR-149-5p
- hsa-miR-155-5p
- hsa-miR-15a-5p
- hsa-miR-16-5p
- hsa-miR-17-3p
- hsa-miR-181a-5p
- hsa-miR-186-5p
- hsa-miR-192-5p
- hsa-miR-193b-3p
- hsa-miR-20a-5p
- hsa-miR-21-5p
- hsa-miR-210-3p
- hsa-miR-215-5p
- hsa-miR-221-3p
- hsa-miR-222-3p
- hsa-miR-223-3p
- hsa-miR-26b-5p
- hsa-miR-27a-3p
- hsa-miR-29b-3p
- hsa-miR-29c-3p
- hsa-miR-30a-5p
- hsa-miR-30e-5p
- hsa-miR-320a-3p
- hsa-miR-324-5p
- hsa-miR-331-3p
- hsa-miR-335-5p
- hsa-miR-342-3p
- hsa-miR-346
- hsa-miR-34a-5p
- hsa-miR-373-3p
- hsa-miR-375-3p
- hsa-miR-423-3p
- hsa-miR-423-5p
- hsa-miR-484
- hsa-miR-504-5p
- hsa-miR-615-3p
- hsa-miR-671-5p
- hsa-miR-7-5p
- hsa-miR-9-5p
- hsa-miR-92a-3p
- hsa-miR-92b-3p
- hsa-miR-93-5p
- hsa-miR-96-5p
